trichohepatoenteric syndrome 1
Drosophila melanogaster, Alliance of Genome Resources disease annotations

A trichohepatoenteric syndrome that has material basis in homozygous or compound heterozygous mutation in the TTC37 gene on chromosome 5q15.

Identifier: DOID:0111415
Synonyms: SKIC3-RELATED CONDITION; THES1; TTC37-RELATED DISORDERS
Parent terms: is a trichohepatoenteric syndrome
Evidence codes: IEA electronic annotation

Associated genes (1):
- CG8777 (uncharacterized protein): implicated via orthology, IEA based on SKI3 (Sce), SKIC3 (Hsa)
